Organism: Homo sapiens
Source: Harmonizome dataset DisGeNET Gene-Disease Associations
Set type: disease
Association: gene-disease associations curated from genetic association studies
Measurement: genetic association by data aggregation from genome-wide association and other genetic association studies

Genes (712):
NTN1, TWIST1, MRTFA, MED25, PLA2G2D, SHMT1, PAX5, PAX8, DLX4, CRP, MDM2, TP73, LTA4H, RUNX1, SNAP25, APPL1, ERCC2, XPNPEP1, SLC12A5, FABP5, MOS, FLNA, EIF2B4, MTR, TP53,
KISS1, E2F1, LOC102724560, GET1, KIT, CIB1, CR2, CHMP3, NOD2, AZGP1, SNX27, CHAF1B, GABPA, INHA, BLVRA, EIF2B2, C21orf91, NGF, HSP90B1, HMOX1, SLC12A9, AMPH, BCL10, NTF3, APEX1,
ITGA2B, CSF2, USP25, NFATC2, CDKN2B, CDKN1C, TEAD4, TLR2, SERPINA1, COL25A1, SET, TRH, SYNJ1, CA2, OXA1L, CFAP410, GYPA, NME1, HLA-A, NCAM1, NKX2-5, PAK1, ARHGAP24, TBX1, SHMT2,
CBR1, STATH, TRRAP, PLTP, DNMT1, RBM11, S100B, LOC102724023, GJB2, DSCAM, NRIP1, MECP2, NT5E, COL18A1, A2M, LBP, CPS1, UVRAG, DNM1L, SNCA, INSL4, CREB1, CBS, ENOSF1, SUB1,
ESR2, GYPE, IFNA13, HAS2, CD59, RACK1, FSCN1, DNASE1, PCYT1A, ACVR1, DBH, SHBG, IL2RA, RECQL4, CCL4L2, LSM2, MMP9, PON1, PDXK, ADAR, NDUFA2, APOBEC3B, SERPINA3, FYN, MX1,
IMMT, CYP19A1, SEPTIN11, CD34, PRNP, AQP4, CEBPE, PIGP, NFATC1, TLR4, APOA2, GPR162, PDGFB, STMN2, ACTR3B, ACTB, BCHE, RARA, IDO1, PRRX2, RPS19, TET2, BMI1, CXCR6, BCAR1,
UTRN, TET3, CYP2B6, ICOSLG, COL6A3, OLIG2, PTGS2, CFH, VIPR1, IKZF1, ISL1, APOC2, MATR3, TARDBP, MIA3, CALB2, CDK6, TTN, IL1B, NEFH, IGH, CTNND1, EIF2B1, SOAT1, DNMT3B,
ACKR3, RBFOX1, IL22, DBP, IL1RN, CGB8, CCR5, HP, BST2, RAB5A, TNFRSF10C, CDKN1B, NDUFS3, RNF213, BDKRB1, NME2, PHYHIP, TNFSF10, DNAH8, HLA-DQA1, MCIDAS, HEPACAM, EFS, IL10, MPL,
SORL1, ABCG1, TMEM131, PFKL, ANK1, CASP3, SH3BGR, SAMSN1, SLC19A1, CSF3, DICER1, ESR1, GORASP1, EEF1A2, ITGB2, SYT1, IFNA1, ENG, CKAP2, TSHR, ESCO1, ENO2, ADRB2, HMGB1, ADAMTS1,
ACO1, KCNA3, ADAM12, GFAP, BEST1, STAT3, NEFL, DNMT3L, OPN1SW, COL4A3, IL17A, NOS3, NANOS3, CCL4L1, LAMC2, DMD, TP63, BRD2, BCL2, CAT, ELK1, WT1, GATD3, ERG, ETV6,
KNG1, LYPD4, LBR, MCF2L, POLB, SLC9A6, TIAM1, BRS3, IFNAR1, CCR2, FN1, REM1, VPREB1, ANGPTL2, DSG1, THBS1, GHR, RCN1, ADRA2B, AKR7A2, IL1A, IL6, FGFR1, NES, BAX,
DPYSL2, CKAP4, NAE1, MPO, SRY, FLT3, SLC35D4, PTCH1, CYP17A1, HSPA13, PSEN1, PACC1, GDI2, PSEN2, UBB, DYRK1A, PRDX1, ARX, USP16, SHOX, SIM2, PAK3, CCL2, EPAS1, HPSE2,
CD6, SFPQ, MTHFR, BDNF, TTR, POC1A, SPAG5, PTH, RTL1, P2RY8, RYR2, PARP1, IFNAR2, PLSCR4, MCM3AP, AHSG, TAF8, FAM3B, NHS, USP5, TRPM2, NACA, TCP1, ITGAL, STIP1,
DPYSL3, SNRNP70, USP7, MRC1, GPI, CSE1L, ARNT, NTRK1, AKT1, SOX11, XRCC1, CDK1, TCN2, LPAR2, BGN, PDE4B, FABP3, DAPK2, TG, APP, HAP1, PLEK, IRF1, CDKN1A, ETS2,
APOA1, MTOR, MDM4, PRDX3, ZFY, CGB5, MAP3K14, MCRS1, COX8A, PRMT2, INPP5D, CPE, HEY2, GPX1, GH1, PTPN4, EGR3, PPARGC1A, WNK1, MYL12A, CGB3, PICALM, NFIA, IGFBP7, PGF,
PSG8, CDA, UBE3A, LEP, GAD1, CGA, MAOA, STX17, GMPPA, CD247, STS, CHRNA4, MBP, CRELD1, CRCP, RHD, MAPT, IL33R, ITSN1, PIP4K2A, NOS2, BCR, DHFR, PML, FGFR3,
IL4, BCL6, TFF1, CASP1, B3GAT1, SETMAR, GPR42, TNFRSF1A, COPS4, RNF103-CHMP3, MME, CTNNB1, SIM1, RELA, ISG20, RCAN1, NFIX, BHMT, TTC3, U2AF1, SRSF6, MAD2L2, DERL1, CNR1, CALCA,
FANCB, ADRA1A, PIK3CD, DBN1, SOD1, TRIB1, OCA2, RPLP0, GTF2H1, CHRNA7, MARK1, CSTB, MAPK10, TXN, MTRR, UBA3, AIRE, MAGI2, PAH, EDNRA, PCNT, TFAM, DHFR2, CNOT7, RIPPLY3,
GDF15, MYL7, JAK2, DCTN4, EGR2, SLC25A1, GATA4, ITGAM, RAB4A, NAIP, PABPC4, CPOX, BACE2, SOD2, APEX2, TMEM72, RUNX1T1, CAMP, NUFIP2, HSPD1, TGM2, POTEF, IL10RB, TMPRSS15, PKNOX1,
PRL, NFIB, APH1A, RELN, RCAN2, RPL17, TGFB1, AFP, EDNRB, A1BG, FCGR3A, TNNT2, ERF, KHDRBS1, ERVH48-1, SDS, RPE65, IFIT3, IDE, NPM1, GPT, HLCS, NOP53, PRDM16, CLU,
ZMYM2, USP9X, HSPA4, RBP4, ERBB2, ZEB2, TNF, SCRN1, MMRN1, CENPB, VIP, MYL12B, STRC, PSMA5, COL7A1, IFNG, PRSS21, SUCLA2, STMN1, POU5F1, BTG1, NPDC1, CHAT, ADIPOQ, CD14,
PSG5, PTPN11, TYMS, ZBTB21, AGA, PARP4, HMGN1, BACE1, COL6A1, CHRNA3, SGSM3, LGALS13, SLC6A4, TMPRSS6, MT-ATP6, FABP7, GATA1, FXR2, HSD17B10, PRRX1, ARPP19, ARSA, MYD88, EGFR, IL15,
DPYSL4, TPTE, MT-ND3, COX5A, VAMP8, HINT1, BACH1, KCNJ15, POLD1, PEMT, GYPB, AICDA, NXT1, PTPRF, CXCL8, SSTR4, PPP2CA, VEGFA, CRMP1, CD63, PDE9A, TREM2, IL16, TIMP3, GSTM2,
PWP2, CHDH, RET, KRT8, CCL4, CPT1B, EZH2, CP, COL6A2, DCK, PGPEP1, RBM4, CD38, SETD4, CD46, GAP43, MTNR1B, DENR, NFE2L2, SLC13A5, DCAF7, FCGR3B, REST, PARD3, APOE,
SERPINC1, ARHGEF5, DNMT3A, NCAM2, RIPK4, ABCG2, FBN2, CCND1, COMT, KCNJ6, SLC5A3, TUBB3, JAK3, SYP, AHSA1, NT5C3A, ABL1, RFC1, STAT1, NFKB1, MORC3, GART, TYRP1, S100A1, PRDX2,
GRIK1, FGFBP2, KCNE1, MT2A, NR4A2, PSD, HNMT, SYNM, ASPA, AGTR1, PDE4C, SQSTM1, CD19, MRPL28, ZNF587B, NUP62, MTHFD1, CPEB1, ERCC3, EIF2S2, GNLY, IL2, ACTR2, KIF21A, PRDX6,
RENBP, CRLF2, ALB, TPO, ENSA, MTHFD1L, CST3, EEF1A1, ARSD, PDYN, HPGDS, PGD, ELANE, YWHAG, TSC2, GPX3, CHRNB2, LRP2, GJA1, HLA-B, MYO9B, C9, AP5B1, RASSF1, NDUFV3,
BRWD1, TFCP2, GSN, PLG, LRRC47, GAPDH, HNRNPA2B1, GLIS2, LHCGR, ABCB1, DOP1B, TDP2, HSPA14, PRRT2, PCP4, SH3BGRL, BCL2L1, DRD4, CHD5, KMT2A, IL7, ICAM1, UBXN11, STRBP, CDKL5,
EIF2AK3, OLFM1, ATN1, FLT1, FMR1, PAPPA, CDKN2A, PRM3, TET1, NFIC, GMNN, CHL1

Set: Down Syndrome
A chromosomal disease that is characterized by flat-looking facial features and weak muscle tone (hypotonia) in infancy and is caused by trisomy of all or a critical portion of chromosome 21 and is associated with intellectual disability. (Human Disease Ontology, DOID_14250)
Link: https://www.disgenet.org/browser/0/1/0/C0013080
